Organism: Danio rerio
Source: Alliance of Genome Resources disease annotations
Evidence codes: IEA electronic annotation

Associated genes (1):
- nexn (nexilin (F actin binding protein)): implicated via orthology, IEA based on NEXN (Hsa), Nexn (Mmu)

Disease: dilated cardiomyopathy 1CC
A dilated cardiomyopathy that has material basis in mutation in the NEXN gene on chromosome 1p31.1.
Identifier: DOID:0110424
Synonyms: CMD1CC
Parent terms: is a autosomal dominant disease; is a dilated cardiomyopathy
